Organism: Homo sapiens
Source: ChEA3 tissue library, brain
Content: genes co-expressed with the factor in samples of this tissue

Co-expressed genes (300):
HOXB5, HOXB4, RBP1, HOXD3, HOXC4, HOXB9, IGDCC3, HOXB2, YBX1, HOXB6, GREB1, NKX1-1, GFRA1, VANGL2, CRABP2, DTX4, HOXA3, HOXB8, HOXB1, RGMA, DPYSL5, HOXA5, CD24, TSPAN18, IGF2BP1,
ILF3, SMARCA4, EPB41, PBX1, SKAP2, NDNF, RP11-476J6.1, RPS13, NES, RPL28, MARCKSL1, MACROH2A2, ONECUT2, PABPC1, PAX2, CHD4, EEF2, AC009336.19, RPL10A, TUBB2B, RPS25, NUCLEOLIN, POU3F2, ODC1, SMARCC1,
MIDN, RP11-241J12.1, NOP53, DPYSL4, RPL11, RPL22, RPL6, OR13H1, LRRN1, SOX3, ACKR3, GPC2, HOXA1, RCOR2, RPL19, HNRNPA3, RPS24, HNRNPD, HNRNPM, CBX1, PTCH1, SLC6A5, RHBDL3, RPS17, RCN1,
MEX3A, ZNF503, RPL17, SCRT2, RPL13A, IRX3, ZMIZ1, HNRNPH3, HOXA4, P2RX3, ADAMTS7, H3-3A, RPL7A, RPS16, TCF3, PCBP2, NACA, HOXD4, LAPTM4B, FUS, RPL30, SRRM2, HIC2, SFPQ, RPSA,
KDM6B, CTB-63M22.1, HES5, RPL27, RPS5, EBF3, HNRNPUL1, AC016739.2, RPS2, RPL4, BACH2, RPLP2, RPL12, RPL36, HOXA2, RPS20, RPL18, SBK1, BTF3, RPL32, RARA, EIF3F, HNRNPAB, COTL1, HMGN1,
MTA1, CACNA1H, SMARCD1, SERBP1, RPL35, RPS23, PHB2, CTC-550M4.1, RPL24, PLXNA1, SOX13, AUTS2, RPL37, KDM1A, RPL31P53, KHDRBS1, RPS21, TUBB3, PABPN1, RP13-619I2.2, RPL13, EIF4A1, DOT1L, TRIM71, DBN1,
RPL26, VAV2, PBX3, MEIS2, CSNK1E, LMNB1, RP11-445O16.2, ZSWIM6, HOXC5, RPL35A, CRABP1, ZNF618, HNRNPA1, PLXNA2, RPL10, IGF2BP2, SPSB4, PAK2, RPL18A, PDPN, RPL36A, PCDH8, TSHZ1, PRMT1, ONECUT1,
HMGA1, DPYSL3, OR5BH1P, ROBO3, IRX5, KHSRP, CTC-260E6.7, RPL5, GOLGA2P7, RACK1, RNF44, PTBP1, PRPS1P1, RANP9, NMS, DRAXIN, RANBP1, RPL38, RP11-834C11.7, PXDN, RPS27, CACNG4, PHF21B, PHOX2B, RP11-864N7.2,
H1-10, SLC25A3, RPL31, RP1-154J13.3, FAM110A, RPS8, MED15P8, ACVR2B, RPL14, ZNF462, ZNF664, HES4, LIMD2, IRX1, NSD2, ELFN1, SRSF9, ATXN2L, FBL, PRRC2C, CCND1, RPS10, RP11-475D10.5, WIZ, BCL7A,
ZNF90, RPS18, AC010970.2, AC018738.2, PRDM13, RPLP0, RPL7P3, RPS9, JPT1, KIF26A, RPS12, RP11-621K7.1, RCC2, PLPPR3, PBX2, FAU, GTF2I, NGFR, CRACD, FGFRL1, CTD-2287O16.1, UBE2I, RPL37A, RPL23, ZFP36L1,
EWSR1, EIF3H, RPS26, NKX6-1, FGFBP3, ATP5F1AP2, RP11-36C20.1, CYTH2, CENPV, NREP, RBM3, RP11-452G18.2, RPS15, EEF1B2, NOTCH1, MAB21L2, CRMP1, PDAP1, SLC6A18, RPL8, HCFC1, LHX3, HNRNPU, ANP32B, RNASE8,
UBA52, MDK, ERVW-2, DEFA9P, PCBP1, LMNB2, FBRSL1, NACA4P, RPS29, PCBP4, AC090498.1, PCGF2, AC000089.3, OR11M1P, RPS19, RPS28, RPL17-C18orf32, DHX9, SDK2, RP11-113A11.3, RPL29, CCR12P, LRIG1, TNFRSF10B, TSPAN11

Transcription factor: HOXB3 (homeobox B3)
